GO term: neurofilament bundle assembly
Species: Mus musculus
Database: Gene Ontology annotations
Description: The assembly of neurofilaments into bundles, in which the filaments are longitudinally oriented, with numerous crossbridges between them. Neurofilament bundles may be cross-linked to each other, to membrane-bounded organelles or other cytoskeletal structures such as microtubules.
Identifier: GO:0033693
Synonyms: NF bundle assembly
Parent terms: is a intermediate filament bundle assembly
Aspect: biological process
Evidence codes: IBA biological aspect of ancestor; IEA electronic annotation; ISO sequence orthology

Genes annotated directly (3):
- Nefl (neurofilament, light polypeptide): involved in, IBA; ISO; IEA
- Nefm (neurofilament, medium polypeptide): involved in, IBA; ISO
- Nefh (neurofilament, heavy polypeptide): involved in, IEA; ISO
